GOBP_REGULATION_OF_SIGNALING_RECEPTOR_ACTIVITY
Mus musculus, MSigDB 2026.2.Mm, GO biological process

regulation of signaling receptor activity

Exact source: GO:0010469

Members (81):
Prrt1, Nlgn1, Dapk1, Adam22, Ppp2r5b, Mink1, Pink1, Cfl1, Cacng7, Zfyve28, Psca, Crh, Tafa4, Slurp2, Nlgn3, Grin2a, Pate4, Grip1, Psmd1, Zp3, Reln, Psmd2, Socs5, Rph3a, Ramp3,
Psmd14, Il10, Rasgrf2, Psmc4, Park7, Dlg4, Cacng2, Psmc1, Tafa1, Shisa7, Cnrip1, Socs4, Zgpat, Cnih3, Psmd3, Arc, Cacng4, Ptprj, Pten, Oprm1, Psmd7, Rasgrf1, Cav3, Psmd8, Psmd13,
Muc4, Ube2i, Psmd11, Vps25, Psmc6, Grem2, Rgs9, Psmc3, Cacng3, Gsg1l, Psmd12, Gprc5a, Cacng8, Errfi1, Cga, Psmc5, Ppp2ca, Lgi1, Uchl5, Adrm1, Cacng5, Crhbp, Cnih2, Tsg101, Pate1,
Chmp6, Lynx1, Psmc2, Ppargc1a, Clec12b, Shisa9
